Organism: Rattus norvegicus
Source: PANTHER Pathway, Enrichment Map gene sets
Note: members projected from human orthologs

Genes (109):
Pygm Sstr4 Creb3l1 Chrm5 Gnai2 Chrm4 Prkaca Adra1a Sstr1 Kcnj5 Htr1f Htr5a Gnal Creb3l4 Grm5 Pygb Adra1d Grm7 Adcy5 Chrm2 Gngt2 Gnai1 Htr7 Grm8 Adra1b
Htr6 Crebbp Htr2a Gsk3b Htr1a Rap1a Mtnr1a Gpr50 Adrb2 Mtnr1b Phkg1 Htr4 Phkg2 Phkb Gys2 Adrb3 Chrm1 Kcnj9 Adcy1 Drd2 Pygl Htr2c Sstr2 Adrb1 Gys1
Gng10 Grm1 Htr2b Kcnj3 Sstr5 Hrh3 Gnrhr Adra2b Htr1d Gng7 Gnai3 Gnb1 Adora1 Cltb Hrh4 Gng5 Gnb2 Rap1b Grm4 Oprm1 Adcy4 Gngt1 Creb1 Cltc Prkar2a
Oprd1 Adcy8 Oprk1 Phka1 Adra2c Grm2 Adcy6 Gng12 Hrh1 Creb3l2 Prkar1b Prkacb Creb3 Creb5 Gng8 Adcy2 Drd4 Creb3l3 Sstr3 Drd1 Chrm3 Drd5 Htr1b Oprl1 Adora2b
Kcnj6 Gsk3a Grm6 Adora2a Adcy3 Clta Adcy7 Gng3 Prkar2b

Pathway: Heterotrimeric G-protein signaling pathway-Gi alpha and Gs alpha mediated pathway
Identifier: P00026
